microRNA set: TEX2
Species: Homo sapiens
Database: miEAA, miRTarBase mature

microRNAs (3):
- hsa-miR-26b-5p
- hsa-miR-32-5p
- hsa-miR-423-5p
